Organism: Homo sapiens
Source: ChEA3 tissue library, urinary
Content: genes co-expressed with the factor in samples of this tissue

Co-expressed genes (300):
INPP5F HEPH FZD7 UNC5D LRRN1 AFF2 AASS PHC1 VASH2 SALL2 GSPT2 HNRNPA1 ZNF532 PSIP1 TMEM132B GLT1D1 SYT1 NLGN4X GRID2 ZNF423 TMEM132D PABPC1L2B ANOS1 SINHCAF PTPRZ1
TMEM151B JPH4 NKAIN1 PURG GABRB3 NLGN3 RP11-359E7.3 SEPHS1 DPPA4 ATP8A2 MTA3 NAP1L3 RAB3C L1TD1 TERF1 TCF12 PHC1P1 SIRT1 SLC39A10 TRIM71 GPC4 ST6GAL2 PTPRD IGSF1 NREP
CRABP1 PCDH18 USP44 CNMD CNTNAP2 FAM131B CTNND2 PRICKLE1 TMEM35A DPP10 ETV5 GUCA1A RP11-277E18.2 NANOGP8 TUNAR LIN28A PTPRG TOX RBPMS2 CDO1 CYP2A13 CACHD1 SPRED1 HAPLN4 RP11-640N20.6
KCNE5 PIP4P2 DGKK GABRA5 CENPVL1 RP11-141O19.1 FERMT2 FGFBP3 ROBO2 CACNG7 BNIP3P9 OLFML3 ZNF627 SLC7A3 C1orf94 IGLON5 AP1S2 CRISPLD1 MSANTD3-TMEFF1 GPM6B NFYB CFAP95 GPR176 DPPA5 PRDM11
C13orf42 ROR1 VEZF1 DNMT3B VRTN ZFP42 PDS5B RP5-1155K23.4 POU5F1 LRAT EXTL2 ARMCX2 TMSB15A CRIPTO OPTC POLR3G BCL9 TRIL SEPTIN3 CCDC63 FXR1 STRBP RECK MAGEL2 UCMA
HNRNPLL TCF7L2 PDYN TSGA10IP HSP90AB1 GET1P1 ZNF134 ADCYAP1R1 LRP6 DNMT3A ZSCAN10 ZNF878 ADGRL2 CTPS2 CTD-2561J22.3 MAP2K6 RIT2 RP11-320A16.1 GRPR CTD-2537I9.19 HCN4 CDH11 NLN SCG5 SNURF
DLGAP1 ATP1A2 GLI2 HES3 KLHL7 LHFPL1 COL26A1 MEX3C PCDHGA2 MEST CASD1 RPL39L PAK1 MBTD1 CDX4 NPR2 DENND5B SALL1 NEO1 ZIK1 KRTAP13-4 PCYT1B FBXL7 ITGA9 ZNF22
SOX2 PTPN5 RCOR2 CALN1 PCDHB15 GNG2 PAPSS1 HLA-DPA3 CLIP3 VAT1L LDB2 FGFR1 C19orf84 SYNDIG1L GPX7 QKI ZBTB14 NBEA SP4 PABPC5 RP11-478C6.5 WASF3 POLR2M NCAM1 NR2F2
PWWP2A APBB2 SELENOV NAP1L1 RP11-486M3.3 APELA EFHC2 UBE2E3 CTCF KCNT2 BMF HTR1A CRMP1 CHGA DCHS2 PLA2G3 ZMAT4 E2F5 TEAD2 PMEL KLHL14 PTMA FLRT2 ARMCX1 OR52A1
CTTNBP2 RSPO1 ARHGAP42 OTX2 HMGB1 LRIG1 PROKR1 SMARCA1 AFF3 GYG2 ZC4H2 TRPC4 RFX3 NRXN1 SPATA31C2 DAZL UGP2 ZNF354C GPR139 PLP1 CPNE9 ZNF334 DPYSL3 DPPA2 CNKSR2
SYT2 TAFA4 CPED1 CNTN5 TOPORS PRDM14 CHN1 ANGPT1 TMEM26 FEZF1 LRRK1 MOB3B SFRP2 SLC2A3 NMNAT2 ASTN1 RPL7P20 PELI1 KAT6B CD200 MEIS1 TDRP UBTD2 PRTG CRYGEP
RAP2C HNRNPA1L3 RP11-547M24.1 GPC3 CHRNA9 IL17RD IKZF4 COPG2 GARIN1B VANGL2 RP11-114H24.2 FSTL1 EIF2AK4 NR1I2 LARP7 CHST4 RNF144A TMEM98 MEIS2 ZNF521 EDN3 C14orf132 MEGF10 RPS10-NUDT3 RBFOX2

Transcription factor: ETV1 (ETS variant transcription factor 1)
